preaxial polydactyly type IV
Mus musculus, Alliance of Genome Resources disease annotations

A polydactyly that has material basis in heterozygous mutation in the GLI3 gene on chromosome 7p14.

Identifier: DOID:0060985
Synonyms: CP1; crossed polydactyly type 1; crossed polydactyly type I; POLYSYNDACTYLY 4; PPD4; preaxial polydactyly 4
Parent terms: is a autosomal dominant disease; is a Preaxial Polydactyly
Evidence codes: IEA electronic annotation

Associated genes (1):
- Gli3 (GLI-Kruppel family member GLI3): implicated via orthology, IEA based on GLI3 (Hsa)
